atopic dermatitis
Homo sapiens, DISEASES (Jensen lab), experiments channel; confidence from 1 to 5

An allergic contact dermatitis that is a chronically relapsing inflammatory allergic response located in the skin that causes itching and flaking.

Identifier: DOID:3310
Synonyms: allergic dermatitis; ATOD; atopic dermatitides; atopic eczema; atopic neurodermatitides; atopic neurodermatitis
Parent terms: is a allergic contact dermatitis; is a Immediate Hypersensitivity; is a Genetic Skin Diseases

Genes annotated directly: confidence 1, TIGA (77):
- ADO (2-aminoethanethiol dioxygenase)
- AFF1 (ALF transcription elongation factor 1)
- ANAPC1 (anaphase promoting complex subunit 1)
- ANP32E (acidic nuclear phosphoprotein 32 family member E)
- APH1A (aph-1A gamma-secretase subunit)
- ATG16L1 (autophagy related 16 like 1)
- ATG3 (autophagy related 3)
- ATP6V1B1 (ATPase H+ transporting V1 subunit B1)
- B3GALT1 (beta-1,3-galactosyltransferase 1)
- BCAS1 (brain enriched myelin associated protein 1)
- C1orf54 (chromosome 1 open reading frame 54)
- C4A (complement C4A (Chido/Rodgers blood group))
- C4B (complement C4B (Chido/Rodgers blood group))
- C4orf36 (chromosome 4 open reading frame 36)
- CA14 (carbonic anhydrase 14)
- CAPSL (calcyphosine like)
- CARD11 (caspase recruitment domain family member 11)
- CD207 (CD207 molecule)
- CD44 (CD44 molecule (IN blood group))
- CIART (circadian associated repressor of transcription)
- CLEC4F (C-type lectin domain family 4 member F)
- CYP21A2 (cytochrome P450 family 21 subfamily A member 2)
- CYP24A1 (cytochrome P450 family 24 subfamily A member 1)
- DMRTA1 (DMRT like family A1)
- EFHC1 (EF-hand domain containing 1)
- EGR2 (early growth response 2)
- ERBB2 (erb-b2 receptor tyrosine kinase 2)
- ETS1 (ETS proto-oncogene 1, transcription factor)
- FBH1 (F-box DNA helicase 1)
- FIGLA (folliculogenesis specific bHLH transcription factor)
- GRB7 (growth factor receptor bound protein 7)
- HLA-DQA1 (major histocompatibility complex, class II, DQ alpha 1)
- HLA-DRB1 (major histocompatibility complex, class II, DR beta 1)
- HLA-DRB5 (major histocompatibility complex, class II, DR beta 5)
- HRNR (hornerin)
- IKZF3 (IKAROS family zinc finger 3)
- IL15RA (interleukin 15 receptor subunit alpha)
- IL2 (interleukin 2)
- IL21 (interleukin 21)
- IL2RA (interleukin 2 receptor subunit alpha)
- IL6R (interleukin 6 receptor)
- IL7R (interleukin 7 receptor)
- INPP5D (inositol polyphosphate-5-phosphatase D)
- KPLCE (KPRP N-terminal and LCE C-terminal like protein)
- LCE2A (late cornified envelope 2A)
- LCE2B (late cornified envelope 2B)
- LCE2C (late cornified envelope 2C)
- LCE4A (late cornified envelope 4A)
- MIEN1 (migration and invasion enhancer 1)
- MRPS21 (mitochondrial ribosomal protein S21)
- PAMR1 (peptidase domain containing associated with muscle regeneration 1)
- PAQR8 (progestin and adipoQ receptor family member 8)
- PFDN4 (prefoldin subunit 4)
- PGAP3 (post-GPI attachment to proteins phospholipase 3)
- PHB1 (prohibitin 1)
- PRPF3 (pre-mRNA processing factor 3)
- RBM17 (RNA binding motif protein 17)
- RPRD2 (regulation of nuclear pre-mRNA domain containing 2)
- RPTN (repetin)
- SCN7A (sodium voltage-gated channel alpha subunit 7)
- SHE (Src homology 2 domain containing E)
- SLC10A6 (solute carrier family 10 member 6)
- SLC1A2 (solute carrier family 1 member 2)
- SLC6A15 (solute carrier family 6 member 15)
- SLC9A2 (solute carrier family 9 member A2)
- SOWAHA (sosondowah ankyrin repeat domain family member A)
- SPEF2 (sperm flagellar and cilia associated 2)
- TDRD10 (tudor domain containing 10)
- TEX261 (testis expressed 261)
- TRAM2 (translocation associated membrane protein 2)
- UBE2Q1 (ubiquitin conjugating enzyme E2 Q1)
- UGT3A1 (UDP glycosyltransferase family 3 member A1)
- UNC5B (unc-5 netrin receptor B)
- VAX2 (ventral anterior homeobox 2)
- XIRP2 (xin actin binding repeat containing 2)
- ZNF652 (zinc finger protein 652)
- ZPBP2 (zona pellucida binding protein 2)

Genes annotated directly: confidence 2, TIGA (86):
ACTL9 ADAMTS10 AGER AGPAT1 AP5B1 ARFRP1 ATF6B BTNL2 CCDC80 CCDC85B CCNI2 CCR4 CFL1 CLEC16A COMMD9 CRCT1 CRNN CRTAP CTSW EFEMP2 EGFL8 EIF3F EMSY FAM177A1 FIBP
FKBPL FLG FLG2 GLB1 GMEB2 GPSM3 HELZ2 HLA-B HLA-C HLA-DRA IL13 IL18R1 IL18RAP IL33R IL4 IL5 KAT5 KIF3A LCE2D LCE3A LCE3B LCE3C LCE3D LCE3E LCE5A
LIME1 LRRC32 MUS81 NLRP10 NOTCH4 OR10A3 OR10A6 OR2Z1 OVOL1 PBX2 PPP2R3C PPT2 PRORP PRR5L PRRT1 RAD50 RAG1 RNASEH2C RNF5 RTEL1 SEPTIN8 SLC2A4RG SLC35A5 SLC9A4 SNX32
SRP54 STMN3 TMPPE TNFRSF6B TNXB TRAF6 TSBP1 TUB ZBTB46 ZGPAT ZNF365
